# Limited extraocular movements

Organism: Homo sapiens
Source: Human Phenotype Ontology gene annotations

Limited mobility of the eye within its socket.

Genes with this phenotype in their diseases (11):
- NKX6-2 (NK6 homeobox 2): spastic ataxia 8, autosomal recessive, with hypomyelinating leukodystrophy (OMIM:617560, 2/7)
- COLQ (collagen like tail subunit of asymmetric acetylcholinesterase): Synaptic congenital myasthenic syndrome (ORPHA:98915, occasional)
- VMA21 (vacuolar ATPase assembly factor VMA21): X-linked myopathy with excessive autophagy (OMIM:310440, occasional)
- LAMB2 (laminin subunit beta 2): Synaptic congenital myasthenic syndrome (ORPHA:98915, occasional)
- SYT2 (synaptotagmin 2): myasthenic syndrome, congenital, 7B, presynaptic, autosomal recessive (OMIM:619461, 4/7)
- HSD17B4 (hydroxysteroid 17-beta dehydrogenase 4): Perrault syndrome 1 (OMIM:233400)
- SCO2 (synthesis of cytochrome C oxidase 2): cardioencephalomyopathy, fatal infantile, due to cytochrome c oxidase deficiency 1 (OMIM:604377)
- VAMP1 (vesicle associated membrane protein 1): myasthenic syndrome, congenital, 25, presynaptic (OMIM:618323)
- TUBB2B (tubulin beta 2B class IIb): complex cortical dysplasia with other brain malformations 7 (OMIM:610031, occasional)
- COL13A1 (collagen type XIII alpha 1 chain): Synaptic congenital myasthenic syndrome (ORPHA:98915, occasional)
- CHP1 (calcineurin like EF-hand protein 1): spastic ataxia 9, autosomal recessive (OMIM:618438, 1/2)

Further genes annotated to more specific terms (5):
COL25A1, KIF21A, PHOX2A, TUBA1A, TUBB3

Identifier: HP:0007941
Synonyms: Limited extraocular movement
Parent terms: is a Abnormality of eye movement
Child terms with annotated genes: Limited vertical extraocular movement (6)
